Organism: Arabidopsis thaliana
Source: Gene Ontology annotations
Aspect: biological process
Evidence codes: IMP mutant phenotype

Genes annotated directly (1):
- UVI4-LIKE (UV-B-insensitive 4-like protein): acts upstream of or within, IMP PMID:22167058

GO term: endomitotic cell cycle
A mitotic cell cycle in which chromosomes are replicated and sister chromatids separate, but spindle formation, nuclear membrane breakdown and nuclear division do not occur, resulting in an increased number of chromosomes in the cell.
Identifier: GO:0007113
Parent terms: is a mitotic cell cycle
